regulation of platelet aggregation
Bos taurus, Gene Ontology annotations

Any process that modulates the rate, frequency or extent of platelet aggregation. Platelet aggregation is the adhesion of one platelet to one or more other platelets via adhesion molecules.

Identifier: GO:0090330
Parent terms: is a regulation of platelet activation; is a regulation of homotypic cell-cell adhesion
Regulates: regulates platelet aggregation
Child terms with annotated genes: negative regulation of platelet aggregation (10); positive regulation of platelet aggregation (3)
Aspect: biological process
Evidence codes: IBA biological aspect of ancestor; IEA electronic annotation; ISS sequence or structural similarity

Genes annotated directly (5):
- ADGRG1 (adhesion G protein-coupled receptor G1): involved in, IEA
- CELA2 (chymotrypsin like elastase 2): involved in, ISS; IBA
- PRKCA (protein kinase C alpha): involved in, ISS
- SYK (spleen associated tyrosine kinase): involved in, IEA
- VPS33B (VPS33B late endosome and lysosome associated): involved in, IEA

Further genes annotated to more specific terms (13):
- A0AAF6ZA83
- ADAMTS18 (ADAM metallopeptidase with thrombospondin type 1 motif 18)
- ALOX12 (arachidonate 12-lipoxygenase, 12S type)
- CD9 (CD9 molecule)
- EMILIN2 (elastin microfibril interfacer 2)
- F11R (F11 receptor)
- MMRN1 (multimerin 1)
- P00974
- PRKCD (protein kinase C delta)
- PRKG1 (protein kinase cGMP-dependent 1)
- SERPINE2 (serpin family E member 2)
- SH2B3 (SH2B adaptor protein 3)
- TMX1 (thioredoxin related transmembrane protein 1)
